PMC4088925 F3
Homo sapiens, Enrichr library PFOCR Pathways 2023

Study: PMC4088925
Set type: genes read from a pathway figure of a published paper
Resource: https://pfocr.wikipathways.org/

Genes (9):
FH, CRP, C3, CD59, CD59B, CP, CR1, FLNB, C9
